Organism: Caenorhabditis elegans
Source: WormEnrichr library GO Molecular Function 2018
Set type: genes annotated to a Gene Ontology molecular function

Genes (14):
- atf-2 (Transcription factor atf-2)
- blmp-1 (B lymphocyte-induced maturation protein 1 homolog)
- hlh-25 (Helix-loop-helix protein 25)
- hlh-27 (BHLH domain-containing protein)
- jmjd-2 (Lysine-specific demethylase 4)
- lin-22 (Helix-loop-helix protein lin-22)
- lin-35 (Retinoblastoma-like protein homolog lin-35)
- mog-7 (GCF C-terminal domain-containing protein)
- mxl-1 (Max-like protein 1)
- mxl-3 (Protein mxl-3)
- nfx-1 (Transcriptional repressor NF-X1 homolog)
- pros-1 (Homeobox protein prospero homolog 1)
- ztf-11 (Zinc finger protein ztf-11)
- ztf-17 (Zinc finger transcription factor family protein 17)

Gene set: transcriptional repressor activity, RNA polymerase II core promoter proximal region sequence-specific binding (GO:0001078)
